cranial suture morphogenesis
Homo sapiens, Gene Ontology annotations

The process in which any suture between cranial bones is generated and organized.

Identifier: GO:0060363
Parent terms: is a craniofacial suture morphogenesis
Child terms with annotated genes: frontal suture morphogenesis (1)
Aspect: biological process
Evidence codes: IEA electronic annotation; TAS traceable author statement

Genes annotated directly (2):
- MSX2 (msh homeobox 2): involved in, TAS PMID:8968743
- TWIST1 (twist family bHLH transcription factor 1): involved in, TAS PMID:11001584; IEA

Further genes annotated to more specific terms (1):
TGFB1
